Gene list: negative regulation of signal transduction (GO:0009968)
Species: Danio rerio
Database: FishEnrichr library GO Biological Process 2018
Set type: genes annotated to a Gene Ontology biological process

Genes (51):
amer1 ccn6 cdon chac1 cishb crb2a epha3 epha4a epha4b epha4l epha6 epha7 epha8 fbxw7 foxo3b gpr183a ift122 igf1ra igf1rb inppl1a insra insrb kdrl ltk mertka
mosmob musk mylipa mylipb nfkbil1 nkd2a nkd2b notum2 ntrk2a ntrk2b ntrk3a ntrk3b numbl nxn rack1 ror1 ror2 ros1 ryk tek trabd2a trabd2b tsc2 usp4 uxt
ythdf2
